GLIS2 (GLIS family zinc finger 2)
Homo sapiens, ChEA3 tissue library, breast

Content: genes co-expressed with the factor in samples of this tissue

Co-expressed genes (300):
ZNF865, SIX5, PIP5K1C, LTBP3, COL18A1, CIC, FKBP8, PLEKHM2, ZDHHC1, RAB3IL1, ZNF213, BTBD2, EMILIN1, NCOR2, FAM234A, NCKAP5L, GAA, NFIC, NUCB1, SCAF1, POLRMT, GRAMD1A, LZTS2, ZNF358, PPP1R12C,
FBXW5, TMEM259, MIDN, RUSF1, LRP3, ABHD17A, PLEKHH3, WDR24, HDAC7, MXD4, TBKBP1, MXRA8, MAP3K11, SSBP4, FZR1, RNPEPL1, WDR81, DMPK, PACS2, DCHS1, PIGQ, EPN1, UBALD1, CLCN7, MIB2,
MGRN1, MAFK, DOCK6, LAMB2, ZBTB47, SORBS3, ARHGEF17, AEBP1, INTS1, SBNO2, TLE2, LMF2, TNRC18, PLEKHA4, HTRA3, MED25, BGN, SF3A2, COL6A2, ZNF205, SLC38A10, RHOT2, PKD1, ENG, ARHGEF25,
MED16, CTBP1, AMDHD2, FIZ1, ADAMTS10, SHC2, WDTC1, PTPN23, MAP1S, SPPL2B, EML3, NFATC4, COL6A1, ATN1, TBC1D10B, PRR12, CAMTA2, ADGRA2, RNF31, PLD3, FAAP100, WIZ, RAB11FIP3, SNAPC4, TSC2,
BCAR1, SLC2A4RG, PCOLCE, CTDSP1, DGKQ, TNS2, ANAPC2, PKD1P6, PGAP6, SLC39A13, FASTK, CRIP2, SCAP, TAF1C, HSPG2, MAP3K6, NSMF, EXOC3L1, TFE3, IRF2BP1, ERF, PKD1P1, TECPR1, RP11-514P8.6, LTBP4,
TRIM8, NOTCH3, RP11-1212A22.1, CILP2, SYNPO, ZYX, ZNF628, ARMC5, MIER2, ZC3H3, TESK1, FHIP2B, SCRN2, STRN4, SELENON, CAPN10, SH3GL1, RP11-958N24.1, DPP7, AHDC1, RHBDF1, SKI, TELO2, CHPF, RFNG,
ZNF316, PAK4, HDAC5, DLL4, C1QTNF5, MAU2, TLE5, STK25, CEP170B, TP53I13, HSF1, STAB1, AGRN, DMWD, SYMPK, OBSL1, PLXND1, CAPN15, HDAC10, GPSM1, PNPLA2, AC255361.1, SGSH, NEURL4, CASKIN2,
PTOV1, BICRA, LAMA5, PHRF1, PDGFRB, CSNK1G2, FLYWCH1, STK11, ARHGEF10L, ACAP3, TYK2, NBL1, FBXW4, LRCH4, INF2, FBXL19, RAB11B, ZER1, INPP5E, PALD1, PLPPR2, RING1, TUBGCP6, ARHGEF40, ADGRL1,
LOXL1, PALM, AGAP3, NISCH, ISLR, LIMS2, PDLIM7, EFEMP2, NUMBL, BCL3, MAPK8IP3, RASIP1, WDR6, EGFL7, TEAD3, MEIS3, CD248, CALHM2, TNK2, NAA60, HSPA12B, FBRSL1, INAFM1, NPDC1, SCAMP4,
MEGF6, HIC1, ZNF777, MAN2B1, CTIF, MAN2C1, DNM1, CERCAM, SCARF2, PWWP2B, PFKL, ATP13A1, CLASRP, KMT2B, TCIRG1, CPTP, ZNF282, VPS51, TAB1, FES, CACFD1, NOTCH4, RASA4B, LZTR1, RAB40C,
WBP1, RABL6, ATP13A2, EVA1B, COL1A1, TGFB1I1, PPP1R37, RCN3, UBXN6, ZNF768, TMEM184B, AC138969.4, NKD2, ARFGAP1, IDUA, SLC12A7, CYB5R3, RAI1, ABCA2, MTA1, REPIN1, SLC22A17, SLC12A4, TBC1D17, MTSS2,
ZNF219, ARHGAP1, P3H3, ZCCHC24, OGFR, RERE, ZBTB7A, RALGDS, MCRIP1, LMF1, DUSP8, VEGFB, SH3GLB2, PELP1, RAPGEF1, FOXP4, CPLX1, WFS1, PLVAP, ENKD1, PML, ADCY4, ZSWIM4, BRF1, ARVCF
